Organism: Homo sapiens
Source: Harmonizome dataset CCLE Cell Line Gene Expression Profiles
Set type: cell line
Association: gene-cell line associations by differential expression of gene across cell lines
Measurement: gene expression by microarray

High expression (206):
PLCZ1 LOC100507033 HSPA5 PDIA4 LOC441601 MANF COQ5 ANXA2P3 POP5 RNF10 PICSAR TEX11 TNFRSF1A LOC100049716 LIFR PDIA3 TMEM50B LYPD6 PLEKHA5 LOC100506526 PTDSS2 LOC100129361 CYP11A1 FAM194C DNM1L
DENND5B OR51I2 DSCR4 CCDC62 ALG10 CDH15 SETD3 BEND7 SDF2L1 CDCA3 SLC30A1 FGFR1OP2 MCFD2 TMTC1 C5orf58 OR4N4 KRT76 ELOB LOC100507534 LOC1720 LOC339593 LOC727924 NXF5 KRABD1 GOSR1
SSX1 OOSP2 KRT71 ULBP2 CRELD2 HSD3B2 ERGIC2 YARS2 TULP3 OPN4 ECSCR CCRL2 TEAD4 CDAN1 WNK4 LOC442028 INVS PSME3 STRAP TRIAP1 ADIPOR2 PPIB KIR2DL3 CST13P MED21
TEX26-AS1 PRNP MINAR1 CACNA2D4 DNAJB11 IL15RA DDX47 FERRY3 NSRP1 IPO8 AEBP2 NPC1 KRTAP1-3 DERL2 FAM9C DHX37 MAGEA10 INSYN1 ABCA1 MRPS35 ZFP57 CCDC83 HYAL6P BDNF-AS LY6K
DNAJC3 MARCHF4 TRDMT1 SPATS2 SH3RF3 GHRHR AAA1 CREBL2 GATC FHL5 LINC00092 FMR1NB VSIG4 FKSG29 COPB1 BTBD8 OR52D1 CPOX TMEM207 NFE2L3 SYCE1 DSCR8 TAS2R16 TFG RASSF8
LRRC52 NOS3 KLHDC8B RNF17 KIAA1549L GOLT1B LOC100128164 CIMIP6 KCNJ9 HSD11B1 PSMA1 SURF4 KRT36 GRIN2D SPMAP2 DDI1 OPN1SW HSD3B1 MRGPRX1 GCM1 PHB2 FOXJ2 IBTK KRAS LTBR
LPCAT3 TAAR9 CST9 HIVEP3 BRPF3 YBX3 INF2 VCP HSP90B1 VAT1 SELENOS TXNDC2 CLIC1 ZNF280A YME1L1 NDUFA9 CARD10 PAEP SLC6A12 DNAJC24 FER1L5 G6PC2 SRSF9 FLJ13224 TUBA3C
SLC1A7 PANX3 ZNF891 CUL2 INTS13 OR5J2 SACM1L MBOAT7 NECTIN2 MGAT2 DAOA-AS1 GCM2 TMEM184B AHNAK CDYL2 DEFB121 CCDC43 COX7B2 MTFP1 KRTAP19-3 CHFR TAS1R2 SSX5 KRTAP5-9 RECQL
CRELD1 DNAJB8-AS1 CTAGE11P SNX29 SGMS1 CPPED1

Low expression (132):
XPOT, MIR205, PRDM7, IDH3G, SLC9A3-OT1, NUP153, USP21, PIGN, SLC30A4, TAPT1, AP1G2, JARID2, ZSCAN16, MTMR1, E2F5, CIRSR, TIMM17B, TICAM1, DTNBP1, YTHDC1, SSR4, TRMT44, LRBA, LRFN2, FAM193B,
MRFAP1L1, PGLYRP1, USE1, GLUL, RBBP8NL, MACIR, CDC37L1, UBASH3A, ADAT1, MBD1, TMEM185A, HK2, PHF6, DCAF8, DCAF17, TUBGCP6, DCAF16, DPP7, METTL8, F2, FGF20, BAG2, ATP6AP1, FBXW4, ASZ1,
H2BC12, PRUNE1, VEGFB, PRMT6, FAM8A1, IFNB1, MMGT1, RB1, MSL3, IGLL1, COX6A2, GUCY2F, ARID4B, SMARCA2, ADAM8, LINC00466, EOLA2, ZC3H8, CCDC110, PRRT2, CNOT2, SRSF8, TXNIP, MCCC1, ZNF837,
ENPP7, TIFA, RGL4, IVNS1ABP, ZSCAN25, TMEM192, RBM48, FIBP, ZKSCAN1, ZNF664, OGFOD2, CNOT6L, RCOR3, BAIAP2L2, ZNF224, PQBP1, POLR2J4, MRNIP, FATE1, NKAIN3, RAB28, ZNF358, RSRC2, ASB8, PLA2G12A,
BICRAL, KDM3A, TSN, SETD6, PEX11B, TRIM41, FAM9A, CFAP73, ANKRD17, MXI1, CIRBP, FLJ38717, ERMAP, LDB1, FBXL5, TERF2IP, LOC100128993, SNRNP35, TMEM79, TRIM17, CCDC57, ARL6IP4, DPEP1, GUCA1C, SLC26A10P,
FAT2, CRYGN, ARRDC4, TIRAP, PREPL, PPIE, PSMA3-AS1

Gene set: SH10TC
cell line derived from stomach (Cancer Cell Line Encyclopedia)
